Kinase: DYRK1B (dual specificity tyrosine phosphorylation regulated kinase 1B)
Species: Homo sapiens
Database: KEA3, The Kinase Library library
Content: substrates predicted from peptide-array kinase motifs

Predicted substrates (657):
ABLIM3, ACIN1, ACSS2, ADD1, ADRB1, AHDC1, AKAP17A, AMOTL2, AMPH, AMT, ANK1, ANKRD17, ANKRD34A, AQP5, ARGLU1, ARHGAP23, ARHGAP35, ARHGAP45, ARHGAP9, ARHGEF1, ARHGEF11, ARHGEF18, ARHGEF37, ARHGEF40, ARID1A,
ARID1B, ARID5B, ARL6IP6, ASAP3, ASCL2, ASH1L, ASPSCR1, ATG2B, ATN1, ATP13A1, ATP2B1, ATXN2, ATXN7L1, ATXN7L2, AUTS2, AVPR2, BAHCC1, BAIAP2L2, BAP1, BAZ1A, BAZ2A, BCL11A, BCL2L12, BCL3, BCL7C,
BCLAF1, BDP1, BHLHE40, BICD2, BICDL2, BICRA, BOD1L1, BOP1, BPTF, BRAP, BRF2, BRPF3, BRSK1, BRSK2, BTBD10, BTBD7, C2CD3, CADPS, CAMSAP2, CAMSAP3, CARD11, CARHSP1, CASKIN1, CASS4, CBARP,
CBL, CBLB, CBX6, CCAR2, CCDC6, CCDC61, CCDC74A, CCDC74B, CCDC85A, CCDC9, CCNF, CCNL1, CCNO, CCSAP, CD244, CD2AP, CDC23, CDC25B, CDCA5, CDK12, CDK13, CDKL5, CDT1, CENPA, CENPI,
CEP135, CEP170B, CEP350, CETN2, CGAS, CHD1L, CHD7, CHD8, CHERP, CIRSR, CLINT1, CLIP1, CLK3, CNOT12, CNTLN, COBL, COBLL1, COIL, COL14A1, COL17A1, COL4A2, CPAP, CPEB3, CPEB4, CRACD,
CRACDL, CREB3L2, CREBZF, CROCC, CRTC1, CRYBG3, CUL9, CWC22, CXCL16, CYS1, DAB2IP, DBN1, DCHS1, DCLK1, DCLK2, DCP1A, DDB2, DDX49, DENND5A, DERPC, DESI1, DGKQ, DGKZ, DISP2, DLG2,
DLG4, DLG5, DNAAF2, DNM1, DNM3, DNMBP, DNTTIP1, DRD4, DROSHA, DTX3L, DUSP28, EIF2S2, EIF4EBP2, EIF4ENIF1, ELF4, ELK3, ELL, EMD, EMSY, ENOX1, ENOX2, EOMES, EPB41L4A, EPC1, EPN3,
EPS8L3, ERMP1, EXO1, EXPH5, EZH2, EZHIP, FAAP100, FAM110A, FAM117B, FAM161A, FAM178B, FAM53C, FANCE, FARP2, FASN, FAT2, FAT4, FBXO46, FGD2, FHL3, FHOD1, FILIP1, FKBP15, FLCN, FNDC3B,
FOSL2, FRY, FZD3, GABBR1, GAS2L1, GATAD2A, GFI1, GFPT1, GFPT2, GIGYF2, GLCCI1, GLI2, GMIP, GNAS, GON7, GPRIN1, GPSM3, GRAMD1B, GRM5, GSE1, GTF2I, HAUS6, HDAC4, HDAC5, HDAC9,
HELZ, HERC1, HERC2, HEYL, HIC1, HIRIP3, HIVEP2, HNRNPU, HNRNPUL1, HNRNPUL2, HOXD9, HR, HSF1, ICE1, ICE2, IFNAR2, IL32, ILDR1, INF2, INO80B, INO80C, INPP5E, IQCC, IRAK3, IRF2BP1,
IRF2BP2, IRF2BPL, ITPKA, ITPKB, ITPRIPL2, JMJD1C, JMY, KANK3, KANSL2, KANSL3, KATNA1, KBTBD11, KCTD2, KCTD3, KDF1, KHNYN, KIF13B, KIF19, KIF1A, KIF1B, KIF1C, KIF20A, KIF26A, KIF7, KLF11,
KLF3, KMT2B, KMT2C, KPNA1, LARP1, LCP2, LEMD3, LHX2, LIMA1, LIMCH1, LIN37, LMOD2, LRBA, LRFN1, LRRC1, LRRC41, LRWD1, LSM11, LSP1, LYSMD2, MAP1A, MAP1S, MAP2, MAP2K1, MAP3K1,
MAP3K11, MAP3K2, MAP3K21, MAP7, MAP7D1, MAP7D2, MAP7D3, MAST2, MAST3, MAST4, MATR3, MBD6, MCM4, MED12, MED12L, MED13, MEF2A, METTL14, MICAL3, MICALL2, MIER1, MINDY4, MISP3, MKI67, MLLT6,
MLXIPL, MNX1, MON1B, MORC2, MPLKIP, MSL1, MSL3, MSX1, MTCL1, MTCL2, MTHFR, MTMR4, MTSS2, MTX1, MYBPC2, MYCBP2, MYLK2, MYO16, MYPN, MYRF, NAIP, NAPRT, NCF2, NCOR2, NFATC1,
NFATC2, NFATC3, NFATC4, NHSL1, NIBAN2, NIBAN3, NIPBL, NKD1, NLGN2, NOCT, NOTO, NR1D1, NR1H3, NRIP1, NSD1, NSMCE4A, NUP93, OBSCN, OCIAD1, OIP5, OTUD5, PABIR1, PAGR1, PAK4, PALLD,
PALM3, PAN3, PATL1, PBRM1, PCDH1, PCDH17, PCLO, PCM1, PCNX3, PCYT1A, PDE3B, PDK3, PDLIM2, PER1, PHF3, PHLDB1, PHLPP1, PHRF1, PIANP, PKD2, PKN1, PKN3, PKP4, PLEKHA4, PLEKHA5,
PLEKHG2, PLEKHG5, PLEKHH2, PLEKHN1, PLEKHO2, PLK4, PNISR, POLH, POLM, POLR2B, PPFIBP2, PPIL6, PPIP5K2, PPM1J, PPP1R10, PPP1R13L, PPP1R18, PPP1R1A, PPP1R1B, PPP1R1C, PPP1R35, PPP1R3D, PPP1R3G, PPP2R3A, PPP6R2,
PRAG1, PRDM1, PRDM2, PROB1, PRP4K, PRR36, PRRT3, PRRT4, PTDSS2, PTPRU, RAB11FIP5, RABGAP1L, RALGAPA1, RALY, RAP1GAP2, RARA, RASIP1, RASL11A, RBM10, RBM12, RBM12B, RBM15, RBM17, RBM20, RBM39,
RBM8A, RECQL5, REM2, RERE, REV3L, REXO1, RGS3, RHOT2, RIF1, RILPL2, RIMBP2, RIMS2, RIN2, RIPOR1, RLF, RLIM, RNASEH2A, RNF31, RNPC3, RNPS1, ROBO1, RPAP1, RPS6KA4, RPUSD1, RSL1D1,
RSPH3, RSRC2, SAAL1, SAC3D1, SACK1B, SACK1H, SAMD14, SAP130, SARAF, SCAF1, SCAF11, SCAP, SCARF2, SCRIB, SCX, SEC24B, SELENON, SEMA4C, SEMA4F, SEMA6B, SEPTIN9, SETD1A, SETD2, SETD5, SF1,
SGIP1, SH2B2, SH2B3, SH3KBP1, SHANK1, SHANK2, SHANK3, SHB, SHKBP1, SHROOM2, SHROOM3, SIAH2, SIK1, SIPA1, SIPA1L1, SIPA1L3, SIRT6, SLBP, SLC38A12, SLCO4A1, SLX4, SMAD9, SMARCC1, SMARCC2, SMG7,
SNIP1, SNPH, SNTB2, SNW1, SNX11, SOBP, SOS1, SOX18, SOX5, SPECC1L, SPEG, SPEN, SPINDOC, SPOP, SPTBN1, SRRM1, SRRM2, SRSF1, SRSF2, SRSF8, SSH2, SUDS3, SUPT6H, SYN1, SYNE1,
SYNPO, SYNPO2, SYNPO2L, SYT17, TAF3, TAF9, TAL1, TANC2, TASOR2, TBC1D17, TBC1D9, TBKBP1, TBX18, TBX21, TENM4, TEP1, TGIF1, TGM2, THRAP3, TJAP1, TJP1, TJP2, TLK1, TMEM201, TMEM259,
TMIGD2, TNFRSF1A, TNRC18, TNRC6A, TOPORS, TPRN, TPX2, TRA2A, TRA2B, TRIM11, TRIM2, TRIM3, TRIM36, TROAP, TRPS1, TSC22D4, TSPOAP1, TTC7A, TTN, TXNRD3, UBA6, UBAC1, UBR4, UBR5, UHRF1,
ULK1, UNG, UNKL, USB1, USP20, USP30, USP36, USP8, VCY, VCY1B, VGF, VIRMA, VPS35, WAPL, WDR4, WDR62, WEE1, WIPF1, XIRP2, YJU2B, YRDC, YTHDC1, ZBTB46, ZC3H12A, ZC3H12C,
ZC3H13, ZC3H18, ZC3H3, ZC3H4, ZFAND2A, ZFHX3, ZFP36, ZFP91, ZFPM1, ZIC5, ZMYM3, ZNF142, ZNF2, ZNF212, ZNF219, ZNF318, ZNF408, ZNF469, ZNF497, ZNF513, ZNF521, ZNF574, ZNF609, ZNF628, ZNF638,
ZNF687, ZNF750, ZNF777, ZRANB1, ZRSR2, ZSCAN29, ZZZ3
